Compound: YM-58483
Species: Homo sapiens
Database: Probes & Drugs

Targets (5):
- TRPM4 (transient receptor potential cation channel subfamily M member 4): agonist; biochemical pActivity 8.1
- ORAI1 (ORAI calcium release-activated calcium modulator 1): cellular pActivity 6.23
- TRPC3 (transient receptor potential cation channel subfamily C member 3): antagonist; biochemical pActivity 6.5; cellular pActivity 5.38
- STIM1 (stromal interaction molecule 1): cellular pActivity 6.23
- TRPC5 (transient receptor potential cation channel subfamily C member 5): blocker; biochemical pActivity 6.52
